# EEG with periodic lateralized epileptiform discharges

Organism: Homo sapiens
Source: Human Phenotype Ontology gene annotations

Periodic lateralized epileptiform discharges (PLEDs)are periodic, lateralized, and epileptiform. PLEDs show a relatively constant interval between discharges (0.5 to 3 seconds).

Genes with this phenotype in their diseases (1):
- CARS2 (cysteinyl-tRNA synthetase 2, mitochondrial): Combined oxidative phosphorylation defect type 27 (ORPHA:477774, occasional)

Identifier: HP:0010853
Synonyms: EEG: periodic lateralized epileptiform discharges
Parent terms: is a Focal epileptiform discharges with limited propagation to contralateral hemisphere
